Organism: Homo sapiens
Source: UniBind robust binding sites (part 11 of 13)
Method: ChIP-seq peaks with a well-placed motif match, within 1000 bases of a transcription start site; from most of the collection's experiments

Genes with a site, most supported first, continued:
PDE4B-AS1, SGIP1, ENSG00000248458, IL12RB2, ENSG00000235200, HNRNPCP9, MIR1262, RN7SL538P, LINC03102, LINC01788, MIR186, LOC105378798, AL591463.1, AC135803.1, ASB17, AC092813.1, AC092813.2, AC104458.1, ENSG00000226415, MIR7156, LOC100421400, ENSG00000233099, AC103591.4, RNA5SP22, ENSG00000233333,
AL353651.2, ENSG00000277670, ENSG00000227062, AL136234.1, RPL10AP4, TTLL7-IT1, LOC124904808, AC104169.1, DNAI3, ENSG00000280099, ZNHIT6, COL24A1, ENSG00000285210, MIR7856, CLCA1, CLCA4, ENSG00000270507, RNU6-125P, ENSG00000235308, GBP1, GBP7, GBP4, AC099063.4, ENSG00000284637, LRRC8C-DT,
ENSG00000287406, RNU6-695P, HFM1, RN7SL653P, BRDT, LPCAT2BP, ACTBP12, GLMN, GFI1, H3P3, ENSG00000225297, ABCA4, RN7SL440P, F3, ENSG00000288736, TLCD4, TLCD4-RWDD3, LOC105379825, AL683887.1, UBE2WP1, ENSG00000232542, LOC100419654, ENSG00000227034, LRRC39, RPL23AP90,
ENSG00000225169, VCAM1, ENSG00000230946, LOC101928334, LINC01709, ENSG00000162699, ENSG00000233359, ENSG00000236085, ENSG00000234441, ENSG00000237460, ENSG00000289612, MIR7852, RPL7L1P21, CELSR2, ENSG00000206832, ENSG00000228420, STRIP1, LOC105378895, AL355990.2, LOC124900436, ENSG00000273373, ENSG00000225672, AL355816.2, AL356387.1, ENSG00000232240,
PGBP, C1orf162, KRT18P57, LOC124904812, RNU7-70P, LINC01356, AL390242.1, TSHB, TSPAN2, NGF-AS1, LOC112268234, LINC01649, RNU6-817P, ENSG00000177173, FTH1P22, CD101, MIR942, AL358072.1, ENSG00000279513, LOC124900444, ENSG00000223575, GAPDHP58, ENSG00000215864, NOTCH2P1, NOTCH2,
NBPF8, RNVU1-4, H3P4, SRGAP2C, RUMY2, RNVU1-23, NBPF15, RNVU1-28, ENSG00000223612, AC243547.2, ENSG00000230832, OR13Z1P, NBPF11, ENSG00000232265, AC242842.1, ENSG00000284964, LINC00869, ENSG00000206828, H2BC20P, CA14, AC242988.1, MIR4257, RPS27AP6, AL589765.1, ENSG00000233792,
ENSG00000183586, LCE3E, LCE3C, LCE2A, LCEP2, LCE1B, SMCP, SPRR1A, SPRR2D, SPRR2G, LOC101928009, PRR9, PGLYRP3, S100A8, S100A7A, S100A16, S100A14, MIR6737, ENSG00000285779, RN7SL431P, TPM3, AQP10, RPSAP17, ENSG00000237920, AL162591.2,
PBXIP1, GBA1LP, MTX1LP, DAP3, LOC124904686, GLMP, AL365181.4, AL590666.5, SH2D2A, ENSG00000286005, FCRL4, LOC105371458, KIRREL1, ACKR1, OR10J7P, OR10J9P, OR10J1, ENSG00000224943, CRPP1, LOC124900450, ENSG00000279430, SLAMF6, CD84, SLAMF7, LY9,
ITLN2, ENSG00000232879, PFDN2, NIT1, FCER1G, PCP4L1, RNU6-481P, AL831711.1, FCGR2A, HSPA7, RPL31P11, SPATA46, LMX1A, LRRC52-AS1, RPS2P10, RPL21P27, AL451074.5, RPL26P12, FMO9P, AL359962.3, RPL34P1, ENSG00000227722, RPL7AP21, LINC00626, LINC00970,
ENSG00000289466, FMO4, MYOCOS, LOC100422549, MIR3120, MIR214, MIR199A2, ENSG00000230630, AL137157.1, ENSG00000279061, AL139142.1, TEX50, SERPINC1, ENSG00000236535, ENSG00000231378, RNU6-307P, ENSG00000260990, AL590723.1, RNU2-12P, ENSG00000225904, PAPPA2, ASTN1, ENSG00000276563, CRYZL2P, ENSG00000213058,
AL137796.1, ANGPTL1, ENSG00000289432, LOC124900432, AL160286.3, LOC128071543, ENSG00000229407, CEP350, AL353708.1, MIR3121, ENSG00000225857, KIAA1614, ENSG00000270711, AL354953.1, AL137800.1, AL158011.1, LINC01350, HMCN1, PDC-AS1, LOC100131939, AL691515.2, ENSG00000225811, RGS18, MIR4426, B3GALT2,
RPL23AP22, MIR4735, KCNT2, CFH, ENSG00000289697, CFHR1, ENSG00000233040, MIR181A1, MIR181B1, ENSG00000233410, RPL23AP16, ENSG00000229220, LOC124900414, KIF21B, AL358473.1, LOC101929305, ASCL5, AC103925.1, LOC124904582, MIR6740, LGR6, ENSG00000230280, CHI3L1, ENSG00000229652, ENSG00000236035,
LAX1, LOC105371689, AL592114.3, PLEKHA6, LINC00628, CNTN2, TMEM81, LEMD1-AS1, MIR135B, LOC124900423, AC244034.2, ENSG00000279946, IL10, IL19, FCMR, C4BPAP2, ENSG00000236911, CR1L, CD46P1, MIR29B2, AL356275.1, ENSG00000284237, ENSG00000226843, AL606753.2, ENSG00000278684,
LINC01696, HSD11B1, ENSG00000288738, LOC124900448, MIR3122, AC092803.2, GARIN4, BATF3, SPATA45, ENSG00000283518, ENSG00000185221, AL355526.1, LINC02869, RNA5SP76, MIR215, MIR194-1, SNORA36B, MIR664A, XRCC6P3, RN7SL464P, HLX, ENSG00000289142, LINC02817, AL929091.1, ENSG00000227002,
LOC101927143, ENSG00000229742, MIR4742, ENSG00000229400, ENSG00000234476, SRP9, LEFTY1, AL117348.1, CTSBP1, AL627308.3, NUCKS1P1, C1orf35, ENSG00000227625, OBSCN, LOC101927401, TRIM17, RNA5S12, RNA5S17, TMEM78, RN7SKP276, ENSG00000230331, LINC01737, CAPN9-AS1, ENSG00000287450, RNU5A-5P,
ENSG00000274121, AL353052.1, LINC01744, MAP10, ENSG00000232175, RPS7P3, AL160408.2, LINC00184, ENSG00000228044, ENSG00000229291, HEATR1, RYR2, RN7SKP195, LINC01139, AL359551.1, LOC105373223, CHRM3-AS1, RPS7P5, RPL36P6, RPL23AP20, MAP1LC3C, ENSG00000215800, AL358177.1, AL451007.2, C1orf202,
RNU6-999P, KIF26B, ENSG00000223519, ZNF669, ENSG00000286747, MIR3916, ENSG00000235818, ENSG00000283369, OR3D1P, OR1C1, TRIM58, ENSG00000226191, ENSG00000289367, OR2L9P, OR2T33, OR2T2, ENSG00000271701, TUBB8, ENSG00000233021, ENSG00000289427, AL441943.2, ENSG00000234170, LOC105376350, LOC124902532, PITRM1-AS1,
AL139280.2, ENSG00000229672, ENSG00000226005, ENSG00000233117, ENSG00000287023, AKR1C8, CALML5, CALML3, ENSG00000205488, AL732437.1, MIR3155A, MIR3155B, PRKCQ, PRKCQ-AS1, LINC00707, ITIH2, AC025946.1, AC044784.1, AL354916.1, ENSG00000270111, ENSG00000289328, ENSG00000289363, LINC00710, ENSG00000280086, LOC105376412,
MIR548AK, RN7SL198P, ACBD7, FAM171A1, VIM-AS1, ENSG00000234813, LOC124902595, ENSG00000230112, ENSG00000278650, RNU6-1141P, ENSG00000279631, AL158211.1, SPAG6, AL513128.3, ENSG00000279819, RNU6-413P, ARMC3, RNA5SP304, ENSG00000228667, MYO3A, FAM238C, ENSG00000278830, ENSG00000285737, BAMBI, LINC00837,
LYZL1, ENSG00000274985, AL353796.2, LOC105376478, ENSG00000289898, LOC105376479, LYZL2, AL359546.1, ENSG00000286694, ENSG00000230240, ENSG00000234811, RNU7-22P, ENSG00000286409, ENSG00000229878, RN7SL847P, AL121748.1, RN7SL398P, AL392046.1, ENSG00000288893, AL132657.2, AL117339.4, ENSG00000290535, SEPTIN7P9, LINC00839, RET,
RPL21P88, AL137026.1, CXCL12, LOC124902534, ENSG00000270258, ALOX5, GDF10, ENSG00000254929, ENSG00000226964, AC245041.1, SLC18A3, DYNC1I2P1, ENSG00000279863, ENSG00000232706, ENSG00000236944, AL731537.2, AC022537.1, MBL2, ENSG00000227121, ENSG00000236993, MIR3924, AC016396.1, ENSG00000226557, LINC01553, LOC124902436,
ENSG00000289487, LINC02671, ENSG00000228065, RNU6-1250P, RNU6-523P, RPL26P29, RPS3AP37, SNORD98, LOC101929021, ENSG00000229097, NODAL, ADAMTS14, ENSG00000279406, CDH23-AS1, ENSG00000289592, ENSG00000238215, MIR4676, NUDT13, AL596247.1, AP3M1, ENSG00000226253, ENSG00000232342, ENSG00000213525, AC018511.2, DUSP13B,
COMTD1, AL731568.1, AL731575.1, RNU6-1266P, AL391421.1, AC010163.1, AC012560.1, AL583852.1, ENSG00000259021, RPS12P18, CTSLP6, ENSG00000226659, ENSG00000231060, LRIT2, TNPO1P1, ENSG00000233189, ENSG00000280134, LOC124902473, RNU6-780P, LDB3, AL157893.2, LIPK, LIPM, MIR4679-1, IFIT1,
SLC16A12, MIR107, ENSG00000232229, ENSG00000280560, LINC02653, HTR7, RPL11P4, RN7SL644P, CYP26C1, ENSG00000226425, CYP26A1, RPL17P34, AL139124.1, ENSG00000235746, CYP2C18, CYP2C19, ENTPD1, CCNJ, ENSG00000235677, SFRP5, GOLGA7B, GOLGA7B-DT, LOXL4, MIR6507, CNNM1,
AL138921.2, PHB1P9, CWF19L1, PAX2, SLF2, AL138762.1, SEMA4G, LBX1-AS1, FBXW4, RPS15AP29, ENSG00000273485, CALHM2, ENSG00000234699, NEURL1, NEURL1-AS1, COL17A1, MIR609, ENSG00000228261, ITPRIP, ENSG00000229466, PTGES3P5, LINC02661, MIR548E, MIR4295, ENSG00000225292,
RPS15AP30, PPIAP39, ENSG00000279796, TAF9BP2, RNU6-1121P, LINC02626, NTAN1P1, ENSG00000227096, RNU6-1090P, SPMIP5, HSPA12A-AS1, AL391988.1, AC022395.1, PRLHR, NACAP2, LINC02930, LINC01153, MIR3941, AL160290.1, AL445237.1, NKX1-2, FAM53B-AS1, ENSG00000214298, EDRF1-AS1, ENSG00000234016,
ENSG00000287326, C10orf90, CLRN3, MKI67, AL391869.1, AL354950.1, ENSG00000287997, AL162274.2, ENSG00000226900, CALY, PRAP1, AL360181.1, MIR3944, AL360181.4, ENSG00000254536, CIMAP1A, AC136475.5, AC136475.9, ANO9, MUC5AC, MUC5B, MIR6744, BRSK2, AC091196.1, KRTAP5-4,
ENSG00000230834, ENSG00000230080, TNNI2, TNNT3, MIR4686, KCNQ1, TRPM5, KCNQ1-AS1, ENSG00000274740, AC131971.1, NAP1L4, LOC101927708, ENSG00000284639, XNDC1CP, RNU7-50P, OR52P2P, OR52K2, OR51A9P, OR51C1, OR52R1, OR51T1, OR52J3, OR52Z1, AC104389.2, ENSG00000221031,
HBD, ENSG00000229988, ENSG00000290652, UBQLNL, OR52H1, TRIM34, AC104389.5, OR52U1P, OR52N1, OR52N3P, OR52E6, OR56A5, OR56A4, RNA5SP329, ENSG00000234895, C11orf42, CCKBR, ENSG00000270435, CAVIN3, RBMXL2, AC027804.1, SYT9, COX6CP5, LOC124902827, ENSG00000254719,
ENSG00000255123, ENSG00000254680, AC009806.1, TEAD1-AS1, LINC00958, AC013762.1, ENSG00000240454, ENSG00000255075, SPON1, RNU7-49P, COPB1, CALCB, INSC, ENSG00000253072, LINC02751, ENSG00000255035, ABCC8, ENSG00000287898, AC124301.1, TPH1, MRGPRX4, LDHC, IGSF22, MRGPRX7P, MRGPRX10P,
ENSG00000255270, NELL1-AS1, SLC17A6, SLC17A6-DT, LINC01495, LOC105376588, AC100768.1, ENSG00000277803, LOC107984367, ENSG00000255505, RN7SKP158, RPS15AP31, AC090791.1, KCNA4, LOC124902847, EIF4A2P5, ENSG00000227160, ENSG00000276530, KIAA1549L, LINC02722, ENSG00000220204, CIR1P3, ENSG00000270491, APIP, SLC1A2-AS1,
PAMR1, ENSG00000279004, RNU6-365P, ENSG00000255563, ENSG00000255300, API5, AC010768.2, AC018716.1, CHST1, MAPK8IP1, FREY1, LOC101928894, ENSG00000254871, MIR5582, MIR6745, MYBPC3, C1QTNF4, ENSG00000254780, OR4X1, OR4C3, PANK3P1, ENSG00000255283, OR4A12P, OR5L1, OR5L2,
ENSG00000290744, OR5BE1P, ENSG00000290745, OR5M3, ENSG00000284732, OR5M6P, OR5BQ1P, LRRC55, SERPING1, MIR130AHG, YPEL4, MED19, TMX2, TMX2-CTNND1, OR9Q1, ENSG00000254853, OR9Q2, OR5BC1P, OR5B2, OR5B12, CNTF, GLYAT, AP001652.1, LOC100422398, ENSG00000254799,
AP002358.1, OR5AN2P, OR5A2, OR4D8P, OR4D7P, LOC102723575, RN7SKP192, ENSG00000254952, MS4A6E, LINC00301, AP000777.1, CCDC86-AS1, PGA5, AP003559.1, RPLP0P2, MYRF-AS1, ENSG00000289268, BEST1, AP003306.1, AHNAK, MIR6747, UBXN1, SNORD22, SNORD28, ENSG00000271100,
RNU6-1306P, FLRT1, AP000721.2, FERMT3, TRPT1, NUDT22, AP003774.1, AP005273.2, AP005273.1, SLC22A12, BATF2, MIR612, MIR4690, ENSG00000214659, AP001266.2, CST6, AP001107.4, CNIH2, ENSG00000245156, AP001107.2, TMEM151A, NPAS4, MIR6860, ENSG00000179038, GRK2,
TBC1D10C, AIP, AP003385.3, ENSG00000254883, ENSG00000255230, NDUFA3P2, MRGPRF, MRGPRF-AS1, ENSG00000259854, AP000439.3, LINC02747, KRTAP5-10, ENSG00000290775, DEFB130C, IL18BP, MIR3165, FOLR3, FOLR3P1, AP000593.4, AP002892.2, LINC01537, RPL15P16, ENSG00000289625, AP002993.1, ENSG00000256681,
UCP2, UCP3, RNA5SP343, CHRDL2, RPL36AP38, RNF169, ENSG00000284722, AP001972.1, AP001972.2, AP001922.2, AP003031.1, LINC02757, LRRC32, ENSG00000291249, GDPD4, ENSG00000255115, NARS2-AS1, TENM4-AS1, MTND6P25, AP002802.1, MIR4300HG, LINC02951, RPL32P24, AP000873.3, AP000857.2,
ME3, ENSG00000254582, ENSG00000283412, GRM5-AS1, ENSG00000279297, TRIM77, ANKRD33BP9, ENSG00000255011, MIR4490, ENSG00000255187, SNRPGP16, AP003171.1, ENSG00000255445, ENSG00000279684, RN7SL223P, ENSG00000273885, ENSG00000250519, IZUMO1R, GPR83, LOC100420802, KDM4F, LOC107984377, MIR1260B, RNA5SP346, ENSG00000255502,
CNTN5, PGR, ENSG00000282728, RNA5SP535, MMP12, ENSG00000276521, MIR4693, CASP4LP, CASP1, ENSG00000255221, ENSG00000290797, ENSG00000254767, GRIA4, AP003173.1, LOC100422300, AP000766.1, SLN, POGLUT3, ENSG00000254890, ENSG00000270423, ENSG00000255149, POU2AF3, MIR4491, POU2AF1, MIR34BHG,
HOATZ, LAYN, RN7SKP273, AP001781.1, IL18, RPL23AP62, ENSG00000212397, NCAM1-AS2, RNU7-187P, RPS29P19, ENSG00000255710, AP002518.2, LOC101928940, ENSG00000270204, LOC124902825, CADM1-AS1, RPL12P46, AP003174.1, ENSG00000244259, APOA4, APOC3, ENSG00000225236, BACE1, ENSG00000279586, DSCAML1,
FXYD6, FXYD6-FXYD2, TMPRSS4, SCN4B, TTC36, BCL9L, MIR4492, DRC12, MFRP, ENSG00000254590, LOC124902771, TECTA, MIRLET7A2, RPL34P23, SNORD14D, OR10S1, ENSG00000226461, OR10G8, ENSG00000186268, OR8X1P, ENSG00000229386, ENSG00000290695, VSIG2, ENSG00000254941, ROBO4,
PKNOX2-AS1, PATE4, AP000842.1, MIR3167, AP003121.1, ENSG00000254591, LINC02725, ENSG00000289398, ENSG00000289093, ETS1-AS1, SENCR, RNU6-876P, RNU6-874P, ELOBP2, ADAMTS8, LINC02873, AP002856.2, LOC100419058, OPCML, LINC02743, AP000911.1, ENSG00000254481, ENSG00000254442, ENSG00000279046, ENSG00000285735,
IQSEC3, SLC6A12, LOC102723544, RNU7-103P, AC004765.1, RPS4XP14, ENSG00000287698, ENSG00000151067, ENSG00000246627, LINC02371, TEX52, AC005912.2, THCAT155, PARP11-AS1, DYRK4, GAU1, ENSG00000255973, RN7SL391P, ENSG00000224906, AC006064.1, LAG3, U47924.3, MIR141, MIR200C, RPL37P20,
NIFKP3, APOBEC1, NANOGNB, RPS20P29, SLC2A14, SLC2A3, FAM66C, AC092111.1, DEFB109F, LINC02449, LINC00937, ENSG00000284673, AC092746.1, LOC124900334, ENSG00000256004, AC006581.1, ENSG00000256594, ENSG00000256582, AC091814.1, CLEC2A, CLEC12A, CLEC7A, OLR1, ENSG00000290036, KLRD1,
ENSG00000256155, KLRC3, MAGOHB, TAS2R31, TAS2R46, MIR1244-4, LOC101929053, ENSG00000271215, ENSG00000270296, LOC124903100, HMGN1P23, ENSG00000256650, RERG-AS1, ENSG00000256283, AC007552.2, ENSG00000255892, PDE3A, ENSG00000256879, SLCO1C1, ABCC9, ENSG00000283582, AC087318.1, ENSG00000115934, IRAG2, LINC02909,
AC023510.2, AC092794.1, FAM133GP, ENSG00000255968, AC092747.1, ENSG00000288971, ENSG00000256378, ENSG00000278687, FAR2, AC009318.3, RPL21P99, TMTC1, ENSG00000258202, ENSG00000256984, ENSG00000291250, ENSG00000291251, RNU5F-4P, ENSG00000276058, AC026356.1, AC087588.2, AC023158.2, AK6P2, RNA5SP358, ABCD2, ENSG00000260943,
ENSG00000257680, LOC100129078, LOC101929308, AC079684.1, RNU6-249P, ENSG00000271272, ENSG00000290959, LOC124903092, PCED1B-AS1, AC121338.1, CCDC184, H1-7, AC024257.5, OR5BS1, KANSL2, AC117498.1, WNT10B, AC011603.3, DDN-AS1, AC125611.3, C1QL4, PARK7P1, ENSG00000258104, AC131157.1, FAIM2,
LINC02395, RNU6-1093P, RPL26P33, FAM186A, AC008121.2, RNU6-87P, RPL35AP29, FIGNL2-DT, NR4A1AS, KRT87P, KRT85, KRT84, AC055736.1, ENSG00000257389, MIR6757, ITGB7, LOC122455340, SP7, ENSG00000273658, PCBP2-OT1, CISTR, HOXC10, ENSG00000251151, ENSG00000273049, SMUG1,
LACRT, AC027287.2, OR9K1P, OR10U1P, OR6C3, OR6C75, ENSG00000257414, OR6C65, OR6C2, OR6C70, OR6C68, OR2AP1, AC009779.5, ITGA7, ORMDL2, SARNP, AC025162.2, MYL6, MYL6B-AS1, IL23A, ENSG00000274823, ENSG00000274569, AC024884.2, RN7SL809P, SDR9C7,
NEMP1, R3HDM2-DT, MIR6758, KIF5A, ARHGEF25, ENSG00000224713, SLC26A10P, ENSG00000257342, TSPAN31, AC025165.5, ENSG00000257953, LOC101927608, ATP23, LOC101060021, AC046129.1, RNU6-871P, AC080011.1, ENSG00000200814, MON2-AS1, ENSG00000250517, LOC100506911, ENSG00000258117, DPY19L2, ENSG00000290896, ENSG00000255642,
RXYLT1-AS1, LOC100420899, ENSG00000288665, AC078962.2, MIR548Z, ENSG00000280320, AC025262.4, RNU6ATAC42P, AC090023.2, RPSAP52, MIR6074, ENSG00000225422, OSBPL9P5, AC078777.1, ENSG00000234925, AC020656.1, ENSG00000257139, ENSG00000258064, FAABTP, AC011601.1, AC089984.1, LINC02445, ENSG00000257323, LOC100130268, GLIPR1,
AC078820.2, RN7SL734P, ENSG00000258077, PHLDA1-AS1, ENSG00000257199, LINC02464, AC079362.1, AC027288.1, AC073569.3, PPP1R12A-AS1, PTPRQ, LINC01490, MIR617, MIR618, PPFIA2-AS1, ENSG00000258193, RNU6-977P, AC093025.1, AC010196.1, ENSG00000258205, ENSG00000257912, RNA5SP364, ENSG00000252850, AC024941.1, RNU7-120P,
GALNT4, ENSG00000257725, AC084365.1, LINC02823, ENSG00000257345, AC012464.3, PLXNC1, AC073655.3, ENSG00000236349, KRT19P2, MIR492, RNU6-808P, RNU6-247P, ENSG00000285030, ENSG00000289949, ENSG00000287454, ENSG00000276398, ENSG00000278802, RNU4-41P, SNORA53, ENSG00000279148, ENSG00000280088, MIR1827, AC063947.1, UTP20,
MYBPC1, RNY1P16, RNU6-101P, RPL9P24, DRAM1-AS1, AC079907.1, RN7SL793P, ENSG00000283052, C12orf42-AS1, C12orf42, ENSG00000257415, LOC124900318, RPL18AP3, TXNRD1-AS1, AC089985.1, AC078874.1, C12orf75-AS1, ENSG00000290003, PRDM4, ENSG00000258072, AC087893.2, MIR619, MYO1H, LINC01486, ANKRD13A,
ENSG00000280426, AC007546.1, ENSG00000286220, ENSG00000290863, RN7SL387P, ENSG00000279925, MYL2, RNA5SP373, MIR6761, MIR6861, DTX1, CFAP73, ENSG00000257935, RBM19, ENSG00000255830, ENSG00000258244, ENSG00000287982, AC026765.2, AC008125.1, AC078880.1, AC078880.2, ENSG00000257407, AC009387.1, AC012157.3, MAP1LC3B2,
ENSG00000257883, AC026368.1, AC026367.2, AC026367.3, HSPB8, ENSG00000213144, RPS20P31, MSI1, POP5, RPL11P5, CABP1-DT, AC069234.4, ENSG00000279001, LOC124903037, ENSG00000256742, AC084018.2, HPD, LRRC43, LOC128125816, VPS33A, ENSG00000256861, RPL21P1, ENSG00000289831, TMED2, ENSG00000247373,
ENSG00000278861, ENSG00000280354, ENSG00000279121, ENSG00000279233, LINC02347, LOC100421201, ENSG00000256310, AC079949.2, ENSG00000256292, RNU1-104P, LOC100420116, AC025160.1, ENSG00000279475, AC108704.1, ENSG00000280051, ENSG00000280405, PIWIL1, ADGRD1, ENSG00000279993, AC073578.2, AC073578.5, RNA5SP378, SNORA49, ENSG00000256943, AC148477.2,
ENSG00000279023, AC079031.2, LRCOL1, RNA5SP379, NANOGNBP2, ENSG00000279730, AL137001.1, ST6GALNAC4P1, CNOT4P1, ENSG00000236953, MTND3P1, LOC105370109, ENSG00000234685, ENSG00000262619, SGCG, LOC124903135, MTCO3P2, C1QTNF9B, ENSG00000225674, ENSG00000233545, ENSG00000205822, RNY1P7, RNF17, LINC01053, RNY1P3,
SHISA2, ENSG00000233963, ENSG00000278413, AL159978.1, AL160035.1, SNORA27, SNORD102, RNU6-63P, AL136439.1, KATNBL1P1, ENSG00000235115, RNU6-82P, ENSG00000233588, LINC00572, ENSG00000279499, LINC00427, ENSG00000213411, ENSG00000232489, MEDAG, TEX26-AS2, RXFP2, ENSG00000270008, KL, ENSG00000227911, ENSG00000285621,
AL161891.1, ENSG00000228825, ENSG00000225350, ENSG00000225221, RN7SKP2, RNU6-57P, RNU6-74P, RPS28P8, CHCHD2P11, ENSG00000283554, ENSG00000271216, ENSG00000233821, ENSG00000289852, RN7SKP4, ENSG00000277358, KCTD4, AL138963.1, ENSG00000229303, CBY2, NAP1L4P3, AL392048.1, CYSLTR2, ENSG00000223724, KCNRG, MIR16-1,
ENSG00000274878, MIR15A, ENSG00000273612, RNA5SP28, MIR5693, RPS4XP16, RNY1P6, CCDC70, ENSG00000271564, OLFM4, ENSG00000225510, AL450423.2, LINC00558, AL354821.1, PCDH17, ENSG00000288765, ENSG00000232647, ENSG00000206854, PCDH20, ENSG00000197991, LINC02339, ENSG00000276586, LOC105370232, ENSG00000285764, LINC00355,
AL160254.1, LINC00550, RNU4-10P, LINC00393, ENSG00000228295, AL159972.1, RNY1P5, ENSG00000281167, SSR1P2, AL139230.1, COMMD6, LINC00561, LOC124903183, AC000403.1, AC001226.1, LOC124903185, SCEL-AS1, LINC01069, ELOCP23, ENSG00000226670, RNA5SP33, AL136442.1, LINC01038, ENSG00000226683, ENSG00000237099,
ENSG00000288038, MOB1AP1, ENSG00000277914, ENSG00000228473, LINC00397, ENSG00000261666, ENSG00000233211, ENSG00000271395, GPC5-AS1, HNRNPA1P29, ENSG00000226977, AL359502.1, AL445223.1, STK24, ENSG00000224418, RPL7L1P12, MIR623, HMGB3P4, ENSG00000203441, ENSG00000288581, AL137139.2, ENSG00000234354, ENSG00000214051, MIR2681, FGF14-IT1,
FGF14-AS2, AL138701.2, AL445649.1, NALF1, ENSG00000279237, RPL21P107, PARP1P1, ENSG00000290808, SALL4P4, TEX29, ENSG00000215881, SOX1, LINC01044, ATP11A, ENSG00000274922, AL356740.1, AL356740.2, LDHBP1, BX072579.1, RASA3, LOC100422528, SSBP3P5, AL512310.9, OR4K2, RNA5SP382,
KLHL33, RNASE6, AL355922.4, SLC39A2, AL161668.1, ENSG00000241035, RN7SL650P, TRAV1-1, TRAV8-3, ENSG00000276428, TRAV23DV6, TRAV30, TRAV34, TRAV36DV7, TRAV38-1, ENSG00000211829, TRAJ45, TRAJ30, TRAJ14, TRAJ9, TRAJ8, MRPL52, CEBPE, RNU6-1138P, PPP1R3E,
ZFHX2, AL136419.2, DHRS4-AS1, AL136419.3, CPNE6, LOC124903413, ENSG00000257503, LINC02294, MIR4307HG, ENSG00000286479, RPS27AP4, SYF2P1, ENSG00000258648, COCH-AS1, AL355112.1, ZFAND2AP2, ENSG00000290393, AL161665.1, AL161851.1, ENSG00000258897, ENSG00000279423, AL133163.2, RPLP0P3, NKX2-1, ENSG00000257520,
RNU6-886P, SSTR1, LOC100422334, ENSG00000258591, ENSG00000258487, DOCK11P1, RRAGAP1, LINC02303, RPL10L, LOC100422641, ENSG00000259155, RNU6ATAC30P, RNU6-189P, ENSG00000288855, ABHD12B, AL358334.4, LOC124900346, ENSG00000258893, RNU6-1291P, RNA5SP385, GNG2, PSMC6, AL139317.1, ENSG00000258503, ENSG00000258993,
AL365295.2, ATP5F1CP1, AL359792.1, SOCS4, WDHD1, LGALS3, TBPL2, LOC102723670, AL161757.3, LRRC9, ENSG00000258563, ENSG00000258556, ENSG00000258964, ENSG00000186369, AL390816.2, LOC124903437, ENSG00000259160, ENSG00000289290, RAB15, ENSG00000214759, MIR625, LINC02290, HMGB1P34, RAD51B, AL133370.1,
RN7SL706P, ENSG00000258623, ENSG00000287913, RNU6-921P, MED6, ENSG00000258571, AC004817.2, AC004817.5, AC004974.1, AC004828.1, ENSG00000176043, ENSG00000239544, ENSG00000133961, AC005280.2, ENSG00000285006, PGF, AL691403.2, ENSG00000242951, ENSG00000258566, LINC01629, AC007686.2, ENSG00000258552, TMEM63C, ENSG00000201384, ALKBH1,
SLIRP, AC009396.2, AC009396.1, LOC105370586, DIO2-AS1, ENSG00000259167, SNORA79, ENSG00000258605, ENSG00000258675, SEL1L, EEF1A1P2, ENSG00000258549, MTND4P33, AL357172.1, LINC00911, AL049775.3, LINC02328, LINC02309, AL352955.1, ENSG00000258826, AL133279.2, ENSG00000258538, ENSG00000283627, KCNK13, AL161662.1,
ENSG00000287663, TTC7B, SNORA11B, ENSG00000279286, TC2N, FBLN5, ENSG00000259020, CHGA, ITPK1, CCDC197, LOC105370635, SERPINA12, SERPINA13P, LINC02279, TCL1A, RNU2-33P, AL137786.2, AL137786.3, LOC105370654, ENSG00000278990, AL132796.2, AL162151.1, ENSG00000235785, AL133368.2, ENSG00000258560,
MIR6764, ENSG00000258620, LINC00523, SNORD112, SNORD113-1, SNORD113-2, SNORD113-3, SNORD113-4, SNORD114-5, LOC124903418, SNORD114-12, SNORD114-13, SNORD114-14, SNORD114-16, SNORD114-15, SNORD114-17, LOC124903419, SNORD114-22, SNORD114-21, SNORD114-23, LOC124903422, MIR655, MIR323B, MIR485, LOC105370670,
LINC02314, AL049836.2, ENSG00000258404, LINC00239, AL118558.4, ENSG00000258959, LINC02323, AL132801.1, ENSG00000288610, ENSG00000259374, KLC1, AL049840.5, RD3L, LINC02691, ENSG00000213159, TMEM179, AL583810.2, NUDT14, ENSG00000257622, AL928654.2, ELK2AP, IGHD3-16, IGHD4-17, AC246787.2, IGHVIII-2-1,
IGHV4-4, IGHV1-17, IGHV3-20, IGHV1-24, IGHVIII-25-1, IGHVIII-26-1, ENSG00000253294, IGHV3-52, IGHV4-55, IGHV4-59, IGHV3-63, IGHVII-78-1, ENSG00000290326, AC068446.2, MIR1268A, ENSG00000259098, NDN, AC087463.2, ENSG00000214265, SNURF, SNORD64, PWAR5, SNORD115-38, ENSG00000212528, ATP10A-DT,
ENSG00000286884, AC009878.1, ENSG00000258970, RPL41P2, ENSG00000260159, ENSG00000248334, GOLGA8M, ENTREP2, ENSG00000259300, ARHGAP11B-DT, ARHGAP11B, FAN1, ENSG00000261375, GREM1, GREM1-AS1, ENSG00000259686, ENSG00000215296, RYR3, RYR3-DT, KATNBL1, AC079203.2, GOLGA8A, GJD2, GJD2-DT, ENSG00000259397,
ANP32AP1, LOC105370769, CSNK1A1P1, MIR8063, AC078909.2, LINC02345, AC116158.2, LINC02915, AC013652.2, AC020658.3, ENSG00000279537, ENSG00000279409, ANKRD63, PLCB2, IVD, AC013356.3, AC013356.2, C15orf62, PPP1R14D, SPINT1, SPINT1-AS1, ENSG00000251161, AC020661.2, CYCSP2, AC087721.1,
ITPKA, LTK, MIR627, RNU6-188P, AC018362.2, ENSG00000260490, CCNDBP1, AC068724.1, LOC124903478, TGM5, TGM7, AC009852.1, CATSPER2, ENSG00000224677, PDIA3, MIR1282, WDR76, ENSG00000185607, AC025430.1, AC009996.1, RNU6-966P, RNU1-78P, DUOX1, ENSG00000235390, AC068722.2,
AC091074.2, RNU6-1014P, AC084882.1, ENSG00000287439, SLC24A5, FBN1, FBN1-DT, AC084757.2, AC013452.2, TIPE3, AC020891.3, CYP19A1, ENSG00000259241, AC090971.5, AC090970.2, RPS13P8, BCL2L10, LOC101928499, RNU6-449P, UNC13C, AC018926.1, MIR628, ENSG00000259180, AC084782.3, HNRNPA3P11,
AC025271.4, GCOM1, MYZAP, AC090651.1, AC084781.2, ENSG00000278513, LOC100289091, AC090515.5, AC092868.2, GCNT3, GTF2A2, AC092755.1, FOXB1, ENSG00000259558, ENSG00000240163, LOC101928850, ENSG00000259675, LINC02349, ENSG00000289571, AC126323.6, AC103740.2, FBXL22, ENSG00000243403, ENSG00000259635, RBPMS2,
AC069368.2, AC013553.4, UBAP1L, CILP, IGDCC3, MEGF11, AC093334.1, ENSG00000259512, SKOR1, SKOR1-AS1, AC027088.2, AC026992.1, ENSG00000259496, AC021818.1, ENSG00000235420, RNA5SP399, ENSG00000260576, AC100827.4, AC103874.1, HCN4, REC114, ISLR2, ISLR2-AS1, CCDC33, CYP11A1,
ENSG00000286696, ENSG00000260103, AC012435.3, MIR4513, MIR6882, ENSG00000260483, ENSG00000260152, ENSG00000288901, TRCG1P, ENSG00000260892, AC027243.1, MIR3713, PSTPIP1, CRABP1, ENSG00000279694, ENSG00000259413, CHRNB4, LOC646938, ENSG00000287408, AC021483.1, AC021483.2, ENSG00000288592, FDPSP9, AC087761.1, ENSG00000258010,
ARNT2-AS3, MIR5572, LOC128071545, AC103858.1, ENSG00000289704, ENSG00000279758, BTBD1, MIR4515, AC115102.1, ENSG00000259317, MIR1276, ENSG00000259195, AGBL1-AS1, AC103871.1, NTRK3, ENSG00000259569, RLBP1, AC133637.2, MIR9-3, ENSG00000259615, ENSG00000241362, ENSG00000259273, GABARAPL3, AC103739.1, LOC124903590,
FES, ENSG00000259661, PRC1-AS1, ENSG00000258726, ENSG00000260661, ST8SIA2, C15orf32, LOC104613533, ENSG00000272298, AC110023.1, ENSG00000258773, ENSG00000259702, ENSG00000280048, LOC105371006, ENSG00000261054, AC022819.1, AC015660.2, ENSG00000259356, CERS3, AC019254.2, PCSK6-AS1, OR4F28P, AC140725.1, MIR1302-10, WASH3P,
ENSG00000260803, HBZP1, RGS11, PGAP6, RPL23AP5, NME4, MIR5587, NHLRC4, ENSG00000279136, MSLNL, TPSG1, AC120498.2, PRSS29P, AL031709.1, ENSG00000279930, ENSG00000280062, Z97652.1, MAPK8IP3, IGFALS, BRICD5, ECI1-AS1, MIR3677, AC106820.3, TEDC2, ENSG00000260874,
PDPK1, ENSG00000260565, EIF1P4, AC004233.3, AC004233.1, AC004233.2, IL32, MEFV, AC006111.2, ENSG00000288935, CORO7-PAM16, CORO7, AC020663.2, EEF2KMT, METTL22, ENSG00000279357, ENSG00000260350, AC087190.2, AC087190.3, AC087190.1, LINC01195, RNA5SP404, CIITA, DEXI, MIR548H2,
ENSG00000262703, ENSG00000262636, SNN, AC109597.2, LOC124900378, AC003009.1, U95743.1, NOMO1, AC136443.3, MIR3179-1, PKD1P3, AC138932.2, MIR3180-1, AC138932.5, ENSG00000279729, AC009152.3, XYLT1, SMG1, ENSG00000260352, COQ7-DT, RNU4-46P, AC002550.2, SALL4P3, AC004381.1, ANKS4B,
LOC105371123, AC005632.6, PDZD9, ENSG00000260905, AC127459.1, SCNN1B, AC008915.1, CHP2, ENSG00000279756, LINC01567, TNRC6A, ENSG00000260714, LINC02175, IL21R, ENSG00000271495, SULT1A1, ENSG00000289754, SH2B1, AC133550.3, ATP2A1, ATP2A1-AS1, ENSG00000291188, ENSG00000284685, AC009093.4, PRRT2,
ENSG00000280893, TAOK2, DOC2A, TLCD3B, GDPD3, CORO1A, ENSG00000261416, DCTPP1, AC116348.3, ZNF629, ENSG00000260082, AC106886.3, STX4, ENSG00000263343, COX6A2, AC026471.5, ENSG00000278885, FRG2KP, ENSG00000260590, AC023824.1, LOC112268173, ENSG00000260984, FRG2GP, ENSG00000287163, RARRES2P10

Transcription factor: AR (androgen receptor)
